# opsonization

Organism: Drosophila melanogaster
Source: Gene Ontology annotations
Aspect: biological process
Evidence codes: ISS sequence or structural similarity

The process in which a microorganism (or other particulate material) is rendered more susceptible to phagocytosis by coating with an opsonin, a blood serum protein such as a complement component or antibody.

Genes annotated directly (1):
- lectin-28C (lectin-28C): involved in, ISS

Identifier: GO:0008228
Parent terms: is a immune effector process
Regulates: positively regulates phagocytosis, recognition
